# pd98059

Organism: Homo sapiens
Source: Harmonizome dataset GeneRIF Biological Term Annotations
Set type: biological term
Association: gene-biological term associations from literature-supported statements describing functions of genes
Measurement: association by literature curation

Genes (10):
- ABCG2 (ATP binding cassette subfamily G member 2 (JR blood group))
- BRCA1 (BRCA1 DNA repair associated)
- CR2 (complement C3d receptor 2)
- EPHB2 (EPH receptor B2)
- GCLC (glutamate-cysteine ligase catalytic subunit)
- MAP2K1 (mitogen-activated protein kinase kinase 1)
- MAPK1 (mitogen-activated protein kinase 1)
- MAPK3 (mitogen-activated protein kinase 3)
- TLR2 (toll like receptor 2)
- TNFRSF10B (TNF receptor superfamily member 10b)
